Cell type: Progenitor cell, Peribiliary gland, Ampullary Cancer
Species: Mus musculus
Database: CellMarker 2.0
Cell Ontology: CL:0011026
Papers: Axin2 + PeriBiliary cell Glands in the Periampullary Region Generate Biliary cell Epithelial Stem Cells That Give Rise to Ampullary Carcinoma. Gastroenterology 2021 (PMID 33465373)
Tissue: Peribiliary gland
Condition: Ampullary Cancer

Marker genes (1):
- Cd44 (CD44 antigen): experiment (PMID 33465373)
